Organism: Dictyostelium discoideum
Source: Gene Ontology annotations
Aspect: biological process
Evidence codes: IEA electronic annotation

Genes annotated directly (1):
- repG (flap structure specific endonuclease 1): involved in, IEA

GO term: DNA replication, removal of RNA primer
Removal of the Okazaki RNA primer from the lagging strand of replicating DNA, by a combination of the actions of DNA polymerase, DNA helicase and an endonuclease.
Identifier: GO:0043137
Synonyms: Okazaki initiator RNA removal
Parent terms: is a RNA catabolic process; part of DNA replication
